Disease: nonsyndromic aplasia cutis congenita
Species: Xenopus tropicalis
Database: Alliance of Genome Resources disease annotations
Description: A skin disease characterized by localized areas of missing skin that resemble ulcers or oopen wounds in new borns and that has material basis in heterozygous mutation in the BMS1 gene on chromosome 10q11.
Identifier: DOID:0080661
Synonyms: BMS1-RELATED CONDITION
Parent terms: is a ectodermal dysplasia
Evidence codes: IEA electronic annotation

Associated genes (1):
- bms1 (BMS1, ribosome biogenesis factor): implicated via orthology, IEA based on BMS1 (Hsa)
